Organism: Homo sapiens
Source: Rat Genome Database disease ontology annotations
Evidence codes: IAGP association of genotype and phenotype

Genes annotated directly (1):
- PAPPA2 (pappalysin 2): IAGP from ClinVar; IAGP from OMIM; IAGP from ClinVar PMID:25741868

Disease: SHORT STATURE, DAUBER-ARGENTE TYPE
This disease is characterized by progressive postnatal growth failure, moderate microcephaly, thin long bones, and mildly decreased bone density. Patients have elevated circulating levels of total IGF1 due to impaired proteolysis of IGFBP3 and IGFBP5, resulting in reduced free IGF1.
Identifier: DOID:9005722
Synonyms: PAPPA2-RELATED CONDITION; SSDA
Parent terms: is a Dwarfism
